GO term: B cell lineage commitment
Species: Rattus norvegicus
Database: Gene Ontology annotations
Description: The process in which a lymphoid progenitor cell becomes committed to become any type of B cell.
Identifier: GO:0002326
Synonyms: B lymphocyte lineage commitment; B-cell lineage commitment; B-lymphocyte lineage commitment
Parent terms: is a cell fate commitment; part of B cell differentiation
Child terms with annotated genes: B-1 B cell lineage commitment (1)
Aspect: biological process
Evidence codes: ISO sequence orthology

Genes annotated directly (1):
- Tcf3 (transcription factor 3): involved in, ISO

Genes annotated directly: acts upstream of or within, ISO (4):
- Bcl2 (BCL2, apoptosis regulator)
- Prkdc (protein kinase, DNA-activated, catalytic subunit)
- Rag2 (recombination activating 2)
- Tp53 (tumor protein p53)

Further genes annotated to more specific terms (1):
Slamf8
